Organism: Sus scrofa
Source: Gene Ontology annotations
Aspect: biological process
Evidence codes: IBA biological aspect of ancestor; IEA electronic annotation

Genes annotated directly (6):
- SMC1A (structural maintenance of chromosomes 1A): involved in, IEA; IBA
- STAG1 (STAG1 cohesin complex component): involved in, IBA; IEA
- STAG3 (STAG3 cohesin complex component): involved in, IBA; IEA
- RAD21 (RAD21 cohesin complex component): involved in, IEA; IBA
- SMC1B (structural maintenance of chromosomes 1B): involved in, IEA; IBA
- STAG2 (STAG2 cohesin complex component): involved in, IBA; IEA

Genes annotated directly: involved in, IEA (7):
MRE11, REC8, FBXW7, SMC3, DDX11, MCMBP, KIF22

Further genes annotated to more specific terms (24):
PPP2R5D ESCO2 ESCO1 SGO2 PPP2R1B HORMAD2 PPP2R5C NAA50 RB1 PPP2R1A HASPIN CDCA5 BUB1 SGO1 POGZ PDS5B GTF2B MAU2 MEIKIN HORMAD1 DSCC1 LOC102159861 NIPBL BUB1B

GO term: sister chromatid cohesion
The cell cycle process in which the sister chromatids of a replicated chromosome become tethered to each other.
Identifier: GO:0007062
Synonyms: cohesion-mediated DNA tethering
Parent terms: is a cell cycle process; is a chromosome organization
Child terms with annotated genes: mitotic sister chromatid cohesion (15); establishment of sister chromatid cohesion (4); maintenance of sister chromatid cohesion (4); meiotic sister chromatid cohesion (14); centromeric sister chromatid cohesion (8)
